Organism: Homo sapiens
Source: Enrichr library PFOCR Pathways 2023
Set type: genes read from a pathway figure of a published paper
Resource: https://pfocr.wikipathways.org/

Genes (14):
BCL2, CXCL1, CXCL2, CXCL5, CXCR4, EIF4E, HGF, MCL1, MMP12, MMP13, MMP9, MSC, STAT3, TGFA

Gene list: PMC7546851 F1
Study: PMC7546851
